# positive regulation of termination of RNA polymerase II transcription

Organism: Nakaseomyces glabratus CBS 138
Source: Gene Ontology annotations
Aspect: biological process
Evidence codes: IEA electronic annotation

Any process that activates or increases the frequency, rate or extent of termination of RNA polymerase II transcription.

Genes annotated directly (1):
- GLC7 (type 1 serine/threonine-protein phosphatase catalytic subunit GLC7): acts upstream of or within, IEA

Identifier: GO:1904595
Synonyms: positive regulation of RNA 3'-end formation by RNA polymerase II; positive regulation of RNA polymerase II transcription termination; positive regulation of transcription termination from Pol II promoter; positive regulation of transcription termination from RNA polymerase II promoter; up regulation of RNA 3'-end formation by RNA polymerase II; up regulation of RNA polymerase II transcription termination
Parent terms: is a positive regulation of termination of DNA-templated transcription; is a regulation of termination of RNA polymerase II transcription
Regulates: positively regulates termination of RNA polymerase II transcription
